Organism: Mus musculus
Source: Enrichr library MGI Mammalian Phenotype Level 4 2024
Set type: genes associated with a phenotype
Resource: http://www.informatics.jax.org/

Genes (9):
- Cxcr2 (C-X-C motif chemokine receptor 2)
- Gkap1 (G kinase anchoring protein 1)
- Chst8 (carbohydrate sulfotransferase 8)
- Hexb (hexosaminidase B)
- Foxi1 (forkhead box I1)
- Ids (iduronate 2-sulfatase)
- Slc22a5 (solute carrier family 22 (organic cation transporter), member 5)
- Lhcgr (luteinizing hormone/choriogonadotropin receptor)
- Nr0b2 (nuclear receptor subfamily 0, group B, member 2)

Gene set: Increased Epididymis Weight MP:0004928
